Organism: Homo sapiens
Source: miEAA, NPInter mature

microRNAs (8):
hsa-miR-103a-2-5p, hsa-miR-129-2-3p, hsa-miR-129-5p, hsa-miR-141-3p, hsa-miR-154-3p, hsa-miR-200a-5p, hsa-miR-455-3p, hsa-miR-670-5p

microRNA set: NONHSAG032924
